Gene list: H3K9me3_CD4+ CD25- Th Primary Cells
Species: Homo sapiens
Database: Harmonizome dataset Roadmap Epigenomics Histone Modification Site Profiles
Set type: histone modification site profile
Association: gene-histone modification site profile associations by modification of histone near gene in cell or tissue
Measurement: histone DNA-binding by ChIP-seq

Genes (54):
- AKAIN1 (A-kinase anchor inhibitor 1)
- ANKRD34C (ankyrin repeat domain 34C)
- APRG1 (APRG1 tumor suppressor candidate)
- ARHGAP39 (Rho GTPase activating protein 39)
- BIRC8 (baculoviral IAP repeat containing 8)
- BSX (brain specific homeobox)
- C8orf34 (chromosome 8 open reading frame 34)
- CYYR1 (cysteine and tyrosine rich 1)
- ELFN1 (extracellular leucine rich repeat and fibronectin type III domain containing 1)
- FAAH (fatty acid amide hydrolase)
- GRM1 (glutamate metabotropic receptor 1)
- GVINP1 (GTPase, very large interferon inducible pseudogene 1)
- HHEX (hematopoietically expressed homeobox)
- KIF2B (kinesin family member 2B)
- KRTAP22-1 (keratin associated protein 22-1)
- KRTAP4-6 (keratin associated protein 4-6)
- LHX1 (LIM homeobox 1)
- LOC100129138
- MIR196B (microRNA 196b)
- MIR2682 (microRNA 2682)
- MIR3974 (microRNA 3974)
- MIR4255 (microRNA 4255)
- MIR525 (microRNA 525)
- MIR615 (microRNA 615)
- MKRN3 (makorin ring finger protein 3)
- NOL4 (nucleolar protein 4)
- NOS3 (nitric oxide synthase 3)
- OR10H3 (olfactory receptor family 10 subfamily H member 3)
- OR5D18 (olfactory receptor family 5 subfamily D member 18)
- PAPOLB (poly(A) polymerase beta)
- PAX3 (paired box 3)
- PAX9 (paired box 9)
- PCDHB1 (protocadherin beta 1)
- PCDHB2 (protocadherin beta 2)
- PCSK1 (proprotein convertase subtilisin/kexin type 1)
- PDIA3P1 (protein disulfide isomerase family A member 3 pseudogene 1)
- PLCE1 (phospholipase C epsilon 1)
- POM121L12 (POM121 transmembrane nucleoporin like 12)
- PRB4 (proline rich protein BstNI subfamily 4)
- RARB (retinoic acid receptor beta)
- RNF133 (ring finger protein 133)
- ROCK1P1 (Rho associated coiled-coil containing protein kinase 1 pseudogene 1)
- SKP1P2 (SKP1 pseudogene 2)
- SLC25A51P1 (SLC25A51 pseudogene 1)
- SLC66A1LP (solute carrier family 66 member 1 like, pseudogene)
- SNORD116-13 (small nucleolar RNA, C/D box 116-13)
- SNX16 (sorting nexin 16)
- SOX17 (SRY-box transcription factor 17)
- SUMO1P3 (SUMO1 pseudogene 3)
- TNR (tenascin R)
- ZNF137P (zinc finger protein 137, pseudogene)
- ZNF404 (zinc finger protein 404)
- ZSCAN1 (zinc finger and SCAN domain containing 1)
- ZSCAN12P1 (zinc finger and SCAN domain containing 12 pseudogene 1)
